# SNRK (SNF related kinase)

Organism: Homo sapiens
Source: KEA3, HIPPIE library
Content: binding partners from HIPPIE

Interacting proteins (8):
XPO1, GDF5, ADAMTS12, JUN, STK16, ABHD5, PRKAA1, STK11
